GO0048671 negative regulation of collateral sprouting
Homo sapiens, miEAA, miRWalk GO mature

microRNAs (11):
hsa-miR-29c-3p hsa-miR-16-5p hsa-miR-148b-3p hsa-miR-423-5p hsa-miR-320a-3p hsa-miR-340-5p hsa-miR-32-5p hsa-miR-335-5p hsa-miR-196a-5p hsa-miR-124-3p hsa-miR-186-5p
